CTCF (CCCTC-binding factor)
Homo sapiens, ChEA3 tissue library, retina

Content: genes co-expressed with the factor in samples of this tissue

Co-expressed genes (299):
TOX3, MARF1, ANP32A, ADARB1, ZKSCAN2, SEPTIN6, MYT1, VEZF1, RBBP6, ZSCAN29, FAM219B, PIP4K2B, VSTM2B, RHBDL3, KIZ, EWSR1, FAM168B, SIN3A, DDX42, PAK5, COPG2, SON, SETBP1, CDK5R1, PAIP2,
CASC3, SMG7, LRRC37BP1, DCTN5, DLG3, GABPB1, KCNAB3, GPATCH8, FAM168A, PAK3, CHD2, TCF12, MAP6, GPRASP3, RBM22, LRRC37B, CNTNAP4, HTATSF1, MTMR4, SMARCC2, LGI4, ZNF821, CHTOP, ZNF337, MAPRE2,
HDHD2, USP7, LYSMD4, DNAAF9, THOC2, CRKL, PDE9A, BRD7, RP11-382A20.3, KCTD15, SLC25A14, LEO1, SPIN3, ARK2C, ZNF532, ILF3, PSME3IP1, SUGP2, ZNF609, HNRNPDLP4, ZIC3, PAFAH1B1, CADM3, DCAF8, CELF4,
DYNC1LI2, SH2D7, TMEM35A, TP53BP1, SEZ6L, CACNG5, CECR2, SSBP3, KBTBD2, NOL4, CCP110, KIAA0753, EPB41, CDH20, NCOA5, RABEP1, YTHDC1, LUC7L3, ZNF423, RTF1, ZDHHC8BP, PIAS1, YLPM1, NOVA2, DDX5,
NLGN4X, RNF111, PCDH19, YWHAE, ABAT, UPF3B, ATP9A, ZDHHC17, ATL1, MEAF6, GABBR2, RAD21, PJA1, USP43, MDC1, BCOR, COIL, RND2, CBFA2T3, ZNF521, NSG2, RTN1, NEUROD1, EPM2AIP1, GABBR1,
GNAS, PRPSAP2, ZNF776, KMT5B, TMEM121B, TRIP4, DDX17, PKIA, SHISA7, MMD, ATCAY, PPM1E, KLHL14, PHLPP1, YPEL1, CTD-3018O17.5, OFD1, GSE1, IRX5, PARP2, GLRA2, MAGEE2, GABRA3, TFCP2, PHF10,
SPECC1L, BMERB1, BPTF, DCAF7, BTBD3, GOLGA6L9, HELZ, HMGN1, JPH4, TCEAL7, CASTOR3P, SLITRK2, TCEAL5, MAGOH2P, MBTD1, ZFP1, RBM39, ZNF594, CAMK2N1, ZNF134, EML1, HMGN2P15, SKA2, TCP11X2, TEX14BP,
NCAM1, INPP5F, RHOT1, SLC7A3, BRWD3, ZNF577, ZNF302, PHYHIPL, KAT6A, CORO2B, PEA15, ATRX, RBMX, POGZ, RNF146, WAC, CD200, ZCCHC12, MAST1, TFAP2B, VMA12, PCYT1B, PHF21A, NLGN3, PARP6,
RP11-835E18.4, HNRNPA2B1, NXF2B, TRAPPC6B, PTPRA, MPO, KLC1, RNF112, CHD6, MSI2, ASTN1, SUZ12, TARS3, AFF2, DNMT3B, GTF2IP4, RBM33, SRSF5, SLTM, OLIG2, AFG3L1P, POLI, TMOD2, THOC1, ZNF443,
CACNA2D2, NGRN, ELAVL3, KIAA0408, ADAMTS18, LUC7L, EPC2, ARID1A, SRRM2, PLP1, GPBP1, CBFA2T2, HMGN3, ZNF711, KIAA0232, MUM1, ZNF833P, TFAP2A, RP4-669P10.19, COX20, ARHGEF7, UNC13A, CBLN1, ZMAT1, MATCAP1,
RGS16, RNF38, CELF5, DACH1, ZNF24, SHD, SRSF4, PAXBP1, C2CD5, PRPF8, MAPT, ANKS1A, GOLGA2P7, RP11-673C5.1, GSK3B, NCOA6, WSB1, GDI1, CSRNP2, IGLON5, PNMA1, ARGLU1, SCG3, TUBGCP3, MLLT10,
ZNF512, ZSWIM5, SOX2, NRCAM, INSM1, SMARCE1, LSM14A, GNG2, NCBP3, CILK1, NALF2, RAE1, VSX2, RP5-1028K7.3, MLLT11, CBX1, RSRC2, LIG3, RBM6, PRKRA, PARP16, KAT6B, RUNDC3A, GDAP1
